# acne inversa, familial, 1

Organism: Homo sapiens
Source: GenCC gene-disease validity submissions

Genes (1):
- NCSTN (nicastrin): moderate (autosomal dominant, Ambry Genetics); strong (autosomal dominant, Genomics England PanelApp); strong (autosomal dominant, Labcorp Genetics (formerly Invitae)) PMID:20929727 PMID:21430701

Identifier: MONDO:0007728
